# vestibular ganglion hypoplasia

Organism: Mus musculus
Source: Mouse Genome Informatics, Mammalian Phenotype annotations of single-gene genotypes

decrease in the number of normal cells in normal arrangement in the vestibular ganglion, typically resulting in decreased size

Genes whose perturbation gives this phenotype (3):
- Gabrb3 (GABRB3, gamma-aminobutyric acid type A receptor subunit beta 3): Gabrb3<tm1Geh>/Gabrb3<tm1Geh> PMID:12117532
- Tbx10 (T-box 10): Tbx10<Dc>/Tbx10<+> PMID:5297683
- Myo7a (myosin VIIA): Myo7a<sh1>/Myo7a<sh1> PMID:13336002

Identifier: MP:0006409
Synonyms: hypoplastic Scarpa's ganglion; Scarpa ganglion hypoplasia
Parent terms: is a small vestibular ganglion
